GO term: exosomal secretion
Species: Bos taurus
Database: Gene Ontology annotations
Description: The process whereby a membrane-bounded vesicle is released into the extracellular region by fusion of the limiting endosomal membrane of a multivesicular body with the plasma membrane.
Identifier: GO:1990182
Synonyms: exosomal secretory pathway; extracellular vesicular exosome secretion; multi-vesicular body fusion with plasma membrane; secretion of exosome
Parent terms: is a exocytosis; is a establishment of vesicle localization; part of extracellular exosome biogenesis
Aspect: biological process
Evidence codes: IEA electronic annotation

Genes annotated directly (1):
- LOC786363 (tumor susceptibility gene 101 protein): involved in, IEA
